Highly expressed in Ectoderm precursor derived
Rattus norvegicus, miEAA, Cellular miRNAome Highly expressed mature

microRNAs (5):
rno-miR-191a-5p rno-miR-30a-5p rno-miR-423-5p rno-miR-92a-3p rno-miR-92b-3p
